regulation of synaptic vesicle budding from presynaptic endocytic zone membrane
Rattus norvegicus, Gene Ontology annotations

Any process that modulates the frequency, rate or extent of synaptic vesicle budding from presynaptic endocytic zone membrane.

Identifier: GO:0098694
Parent terms: is a regulation of organelle organization
Regulates: regulates synaptic vesicle budding from presynaptic endocytic zone membrane
Aspect: biological process
Evidence codes: IDA direct assay; IMP mutant phenotype

Genes annotated directly (1):
- Slc2a4 (solute carrier family 2 member 4): involved in, IDA (occurs in hippocampal formation) PMID:28111082; IMP (occurs in hippocampal formation) PMID:28111082
